# ASCL3 (achaete-scute family bHLH transcription factor 3)

Organism: Homo sapiens
Source: ChEA3 tissue library, prostate
Content: genes co-expressed with the factor in samples of this tissue

Co-expressed genes (300):
ASCL4, ATP6V1G3, SBK2, FOXI1, PLSCR5, GPRC6A, KRTAP5-8, ATP6V0A4, RP5-831C21.1, DMRT2, RP11-420K14.2, RP11-451F20.1, BRINP2, PYY, FMO1, FRMD7, FBN3, ATP6V1B1, KERA, PCDH8P1, ZNF521, RP11-420O16.2, MAG, LEUTX, ATP6V1C2,
RP11-109N23.6, CYP3A7, GRB14, RP11-321E2.10, ATP6V0D2, TNMD, RP11-432M8.11, OVOL3, OXGR1, HSFY4P, BARX2, KIT, CCKBR, PTCHD3, STK32A, IGKV3D-7, FGF16, PRAMEF4, RP11-432M8.17, AL590762.7, TMEM100, SEBOX, TRAJ38, GEMIN8P2, RP11-60C6.6,
RP11-848P1.7, STK31, PRSS30P, RP11-1094M14.8, GS1-388B5.6, OLIG3, PAK5, RP11-561N12.5, RP11-640N20.6, CD300LB, LTK, TRAJ27, RP11-753B7.2, RP11-57A19.6, KRT17P8, RPL36P19, RP11-63E5.1, DNM1P38, RBP1, IGHVII-60-1, WNT6, RP11-411G7.2, RP11-321E2.13, RP11-242D8.3, MRPS21P7,
KHDC1P1, RP11-526I8.2, TRAJ30, PROZ, RP11-420K14.3, NME1P1, SNRPCP5, RP11-347C12.12, MED28P6, MTND3P1, MTCO3P24, SOSTDC1, TRAJ40, AC005730.2, AC139085.2, OR10D1P, PDIA3P2, CTB-55P19.1, RP11-49G2.4, DMRT3, RP11-927P21.4, RP11-560G2.2, SLCO1C1, OR7E89P, RP11-368J21.4,
STAC2, CLEC10A, PRDX2P1, TMF1P1, MYF6, ELOA2, AC002553.4, RP1-267D11.1, DEFB108C, MTND6P33, RP11-216P6.2, COX6CP11, RP11-3K24.2, TRAJ35, CUX2P1, CYP4A44P, IGHVIII-76-1, OR3A5P, TRAJ59, SAMD11P1, HOXC11, GNB3, AC087163.2, SLC35G6, FAM24A,
RP11-545M17.2, USP9YP17, CIAPIN1P, RP11-434D2.10, PLCB2, RP11-536C10.9, OR3A4P, RP11-647O20.1, RP11-463M16.5, ZNF415P1, TRAJ45, RP11-561C5.1, SMTNL2, ZMYND19P1, HTR1DP1, TPPP3, YWHAEP4, TRAJ16, RP11-266L9.3, HNRNPA3P11, TYRL, RP3-481F12.1, RP11-180P8.4, LYPD1, TRAJ32,
SH3GL1P2, MLECP1, CLEC18B, TRBV21OR9-2, RP11-1H8.1, COX6B1P2, OR9L1P, RP11-111E14.2, TRAV12-2, CTD-2313J17.3, RP11-356I18.1, RP11-306K13.1, TRAJ37, PMFBP1, NPM1P30, ARL2BPP3, RP11-573M3.4, RP11-809H16.3, ADAMTS18, RP11-188P8.3, GRAPL, RP1-228P16.1, KYNUP3, OR6Q1, GS1-388B5.2,
HIF1AP1, RP11-177N22.2, OR2C1, RP11-934B9.3, PTDSS2, RP11-123C21.1, AC009784.4, RP11-1053O12.1, FAM106C, ADAMTS19, CCL4L2, ERICH6B, MTCO3P27, CALHM3, RP4-816N1.8, RP11-99E15.3, RP11-14N4.1, TBC1D3P5, AKIRIN1P1, RPL39P29, RP11-17E4.1, CYCSP40, UBA52P8, CLECL1, RP11-793H4.1,
RP11-345J4.6, RP11-140C5.3, SNX3P1X, OR56B1, RP11-2A1.1, AC009947.2, HMGB3P4, TRAJ7, ARL2BPP8, POU4F1, CTD-3193K9.1, AC007322.7, RP11-269G24.7, PRAMEF6, FGF7P2, CDKAL1, RP11-158M2.6, AGGF1P4, TRAJ21, RP1-127L4.10, IGBP1P1, RP11-330L19.2, RP11-427G18.1, MTND2P17, DLG2,
GS1-531I17.2, RPL29P29, PRR22, PRDX3P3, TRPC6P1, RP11-417N10.5, MEX3A, RP11-452D12.1, PCDH8, HEXD, INSRR, RP11-600G3.1, PRH2, PLET1, MRPS16P3, APOBR, SMTNL1, THA1P, TRAV14DV4, CCR7, TRIM60P9Y, CTD-2267G17.2, ADGRG5, AC007064.22, RP11-798G7.4,
RP11-134N8.2, XXBAC-BPGBPG34I8.2, TVP23CP2, RP4-631H13.5, RP11-123C5.5, STMN1P1, REREP1Y, TRAJ12, RP11-49K24.9, PTGDR, AC083760.1, KRTAP6-1, TRAV20, TRAV35, CLEC9A, RP11-822E23.4, OFD1P10Y, RP11-556O9.3, RP11-40C6.2, IQSEC3P1, KATNBL1P1, TRAJ43, TAC3, USP9YP20, RP11-69I13.1,
DYDC2, OFD1P9Y, RP11-708L7.7, RP13-638C3.6, VN1R92P, CRYM, AL356806.3, RP5-1163L11.2, MYCN, CRYBA4, CTD-3073N11.7, HSFY7P, HSFY8P, AC009491.1, CDRT15L2, RP11-927P21.12, RP11-434C1.5, PDE3A, PRR13P3, SNRPCP16, DPRXP3, AC016694.2, DAPL1, TRAJ18, RP11-573M3.3
